Organism: Homo sapiens
Source: Human Phenotype Ontology gene annotations

Genes with this phenotype in their diseases (3):
- FLNA (filamin A): Terminal osseous dysplasia-pigmentary defects syndrome (ORPHA:88630, occasional)
- MMP14 (matrix metallopeptidase 14): Multicentric osteolysis-nodulosis-arthropathy spectrum (ORPHA:371428, very frequent)
- MMP2 (matrix metallopeptidase 2): Multicentric osteolysis-nodulosis-arthropathy spectrum (ORPHA:371428, very frequent)

Further genes annotated to more specific terms (20):
ASAH1, ATL3, BANF1, COL3A1, CTSC, CTSK, DDR2, HPGD, IFIH1, KIF1A, LMNA, MAFB, MTX2, NOTCH2, PDGFRB, RETREG1, RIGI, SCN9A, WNK1, ZMPSTE24

Phenotype: Osteolysis involving bones of the upper limbs
Identifier: HP:0045039
Parent terms: is a Osteolysis; is a Abnormal upper limb bone morphology
Child terms with annotated genes: Carpal osteolysis (3); Metacarpal osteolysis (2); Osteolytic defects of the hand bones (20)
